HP_ELEVATED_CIRCULATING_FATTY_ACYLCARNITINE_CONCENTRATION
Homo sapiens, MSigDB 2026.2.Hs, Human Phenotype Ontology

Elevated circulating fatty acylcarnitine concentration. The concentration of fatty acylcarnitine in the blood circulation is above the upper limit of normal. []

Exact source: HP:0045045

Members (21):
ETHE1, TANGO2, ACAD9, IVD, ACADS, NADK2, COX16, MMACHC, GCDH, CPT2, SLC25A20, ACAD8, ABCD4, LMBRD1, ACADSB, MCEE, MMAB, SLC52A1, HADHA, LYRM7, MCCC1
